microRNA set: CUCCAGU
Species: Homo sapiens
Database: miEAA, miRBase Seed family mature

microRNAs (1):
hsa-miR-3925-3p
